regulation of receptor-mediated endocytosis (GO:0048259)
Caenorhabditis elegans, WormEnrichr library GO Biological Process GeneRIF Predicted zscore

Set type: genes predicted for the term from their co-expression with genes already linked to it

Genes (199):
anc-1, dhc-1, ret-1, fln-1, hmr-1, hipr-1, Y39A1A.22, pod-1, dkf-2, itsn-1, scpr-1, K09F5.6, Y53F4B.18, mig-6, F20G4.2, hpo-27, fzr-1, M03C11.3, slmp-1, pifk-1A, ajm-1, daf-2, copb-2, nhx-4, unc-70,
sec-16A.1, pqn-87, farl-11, gfat-1, pkc-1, sel-2, ark-1, lin-59, mon-2, ttc-7, tub-2, unc-16, T28B11.1, unc-83, phkb-1, vbh-1, pipp-4P, pis-1, egl-27, F07C6.4, pac-1, rpl-13A, ptc-1, rhgf-3, wdfy-3,
vab-10, bam-2, rsks-1, rpm-1, vps-13D, frl-1, gbf-1, rme-8, pdzd-8, dhhc-8, cdap-2, sax-7, sma-9, snx-13, B0198.3, rig-3, gcn-1, vps-54, reps-1, F39C12.1, tat-5, Y71G10AR.4, M01B12.4, dnj-20, dip-2,
R148.3, pld-1, cmtr-1, ears-1, rbc-1, gap-3, ubxn-3, Y59A8B.21, vps-50, T24B8.7, csnk-1, W06H8.6, wnk-1, rskn-1, smp-1, lat-1, pod-2, eat-6, T23B5.3, rbc-2, vps-13A, ephx-1, unc-116, ehs-1, sam-10,
hum-1, bris-1, mel-28, cyld-1, mab-31, mask-1, daf-16, che-3, C11E4.6, rike-1, cip-2A, rab-11.1, rab-7, rle-1, vgln-1, sel-5, akap-1, tat-3, tsg-101, set-16, clu-1, lin-36, nhl-2, Y55B1AR.2, spk-1,
plx-1, pcf-11, copa-1, aex-3, zfp-1, vps-11, eel-1, attf-3, vab-1, pad-1, aakg-1, Y50D7A.8, fhip-1, spc-1, larp-1, let-765, unc-26, tftc-1, lin-23, hda-4, gyf-1, dcaf-1, cnk-1, rabx-5, unc-44,
max-2, lin-41, B0511.12, frm-7, F28C1.3, pxf-1, gon-2, let-526, tol-1, let-711, B0546.3, fln-2, F26F12.3, hecd-1, lpin-1, apb-1, rin-1, pqn-20, egl-19, par-1, daf-8, tag-77, cbp-1, mig-38, mel-11,
mtm-10, hum-2, mrck-1, ced-1, mig-39, psme-4, frm-1, C01F1.6, agef-1, rme-1, ZK688.5, lst-6, gld-2, tbc-14, gid-2, epg-5, zyg-8, M106.2, npp-9, hpo-11, ssl-1, F41H10.3, Y41D4B.4, Y75B8A.13
